Organism: Sus scrofa
Source: Gene Ontology annotations
Aspect: biological process
Evidence codes: ISS sequence or structural similarity

Genes annotated directly (1):
- CDC20 (cell division cycle 20): involved in, ISS

GO term: positive regulation of ubiquitin protein ligase activity
Any process that activates or increases the frequency, rate or extent of ubiquitin protein ligase activity.
Identifier: GO:1904668
Synonyms: positive regulation of protein ubiquitination activity; up regulation of protein ubiquitination activity; up regulation of ubiquitin ligase activity; up regulation of ubiquitin protein ligase activity; up-regulation of protein ubiquitination activity; up-regulation of ubiquitin ligase activity
Parent terms: is a positive regulation of ubiquitin-protein transferase activity; is a regulation of ubiquitin protein ligase activity
